Disease: Hypercalciuria
Species: Homo sapiens
Database: DisGeNET, curated associations
UMLS: C0020438
Class: Finding

Associated genes (4):
- CYP24A1 (cytochrome P450 family 24 subfamily A member 1): score 0.40; CTD; 1 papers
- SLC34A1 (solute carrier family 34 member 1): score 0.40; CTD; 1 papers
- POMC (proopiomelanocortin): score 0.30; CTD; 2 papers
- PTH (parathyroid hormone): score 0.30; CTD; 1 papers
